mitotic spindle assembly (GO:0090307)
Danio rerio, FishEnrichr library GO Biological Process 2018

Set type: genes annotated to a Gene Ontology biological process

Genes (24):
arhgef10, aurkb, bccip, birc2, birc5a, birc5b, birc7, cdc14aa, cdc14ab, cdc14b, ewsr1a, kif11, kif23, kifc1, si:ch1073-266p11, si:ch1073-365p7, spice1, tubgcp2, tubgcp3, tubgcp4, tubgcp5, xiap, znf207a, znf207b
